Organism: Rattus norvegicus
Source: miEAA, GO Annotations indirect mature

microRNAs (2):
rno-miR-139-5p, rno-miR-290

microRNA set: microtubule plus-end binding (GO:0051010)
